OAF1 (oleate-activated transcription factor OAF1)
Saccharomyces cerevisiae, ChIP-Atlas target genes

Method: ChIP-seq peaks within 1 kb of the transcription start site, averaged over public experiments; at most 1,000 genes are listed

Genes ranked by mean peak score (366):
YLR162W, YLR161W, YLR159W, YLR156W, RRT15, VHR1, RGI2, SLS1, RRN5, PUT1, UGA3, GLT1, SDS23, OLE1, YGR035W-A, YGR035C, CAX4, YDR246W-A, VHS1, MPF1, SEC62, EEB1, PDR16, TMA17, RRP42,
PDR15, TPO4, MOD5, TRM13, MDH2, YLR159C-A, YLR157C-C, YLR156C-A, YLR154C-H, PKH1, IZH1, WHI5, LPX1, SNA3, INO1, DAS1, SNF11, IPT1, LAF1, YOL103W-A, YGR038C-A, YLR256W-A, PTR2, YPR158C-C, YPL257W-A,
YML040W, YLR227W-A, YLR157C-A, YJR026W, YER137C-A, YDR365W-A, YDR261C-C, YPL257W-B, YOL103W-B, YML039W, YLR157C-B, YJR027W, YER138C, YDR261C-D, YGR027W-A, YPR137C-A, YAR010C, SUR1, LCL1, MDH3, SRP40, ERG25, FAA2, BUD25, YNR077C,
IDP3, IDH1, IRC7, RAS1, CRC1, MGA1, FOX2, YPR063C, ROX1, TGL5, SFP1, DUS3, MNN4, POT1, BNR1, SPO24, YFL068W, YER190C-B, RIM101, HSH49, YER138W-A, YHR218W, HAP4, PHM7, TPO1,
SCD6, ANT1, TRS23, PMP2, GTT3, YML054C-A, YPR158W-A, YOR142W-A, YMR051C, YML045W-A, YGR161C-C, YER159C-A, YDR316W-A, YDR098C-A, YBR012W-A, PHO80, IZH2, SUR2, MHR1, YOR192C-B, YDR034C-D, YDR034C-C, ECM11, YMR050C, YER160C,
YMR315W-A, DIA1, CYC3, PMU1, PGM2, PGM1, ELA1, HIT1, NNK1, YBL111C, YGR161C-D, YBR012W-B, MET17, YHR219W, YGL007C-A, PMA1, YKL096C-B, CWP2, POX1, CHC1, PRP28, PEX5, COM2, RHB1, YMR247W-A,
RKR1, YHL050C, YFL066C, YGR109W-B, YGR109W-A, YIL082W-A, CAB2, YLR154C-G, YGR038C-B, YDR098C-B, GLC7, YPR203W, YFL065C, HRI1, YRF1-4, YHL049C, YOR142W-B, YJR028W, HOG1, CCW12, YEL077C, YPR158W-B, ERG1, FAS1, YML133C,
SNU56, AMD2, YPR137C-B, YER189W, YLR227W-B, YHR214C-C, YHR214C-B, YNL054W-A, YCR024C-B, PMP1, YML045W, YDR316W-B, YDR365W-B, YEL075C, YBL044W, ECM13, COR1, ISU1, GIP3, YLR035C-A, YPR158C-D, YCR108C, UIP3, PIP2, ZWF1,
YJR029W, YGR027W-B, YFL067W, YOR192C-C, YOL166W-A, YCL021W-A, IES6, GLY1, CLB6, TIM9, SKY1, GUA1, DCD1, CRP1, YLR462W, YFR035C, QCR6, PHO4, GID8, GAT2, ADR1, YRF1-8, YRF1-5, YRF1-1, RNR4,
NAT4, MOT3, ESF1, ELO1, CDC6, YLL066C, ICL1, ZRG8, YGR050C, YER034W, FMP48, EDC2, YPR204W, YGR067C, NDJ1, YPR202W, YFL064C, BSC1, YDR524C-B, SNA2, RBA50, YBL112C, YNL042W-B, SDH9, TAR1,
YNL054W-B, YDR210W-A, SPT8, ERG3, SOM1, PRB1, PCM1, YMR209C, YDR210W-B, YLL067C, YBL113C, STP4, SIT4, MDV1, YLR464W, YEL076C-A, YEL076C, TES1, RPS26B, NDE1, YAR009C, YHR007C-A, ERG11, SFL1, RUP1,
CTA1, LSM5, FTR1, SED1, PGA2, LSM7, ALF1, YGR161W-A, YFL002W-B, YDR261W-B, YDR261W-A, TYW3, YLR410W-B, YLR410W-A, YGR161W-B, YFL002W-A, YCL019W, YOR192C-A, YCL020W, YBL029W, YBL029C-A, PEX27, GCD6, YLR152C, YRF1-7,
YRF1-6, YRF1-3, PRM8, ERV14, TOS8, YJR115W, RSM7, YIL060W, SNP1, ZEO1, SHR5, NUP192, MDY2, KEX1, HXK2, ARO8, UTR5, MTC7, HYP2, ANP1, YKR041W, UBC9, UBC8, UBC5, UBC12,
TGL2, SPT7, PSF3, PEX11, PPX1, LEU2, IMD2, CTR3, MSH4, YJL225C, YIL177C, YDR262W, SIS2, AIM29, FLC2, ALD6, ACS1, BUR6, CPP2, MCM1, ARG80, FBP1, USV1, PTK1, PLB1,
YML100W-A, TSL1, CUE4, TIP1, RIM8, RGS2, CMR3, KNH1, TIR1, GLN1, TIP20, SRX1, RRT6, MDH1, DDR2, CYT2
